CDIP1 (Homo sapiens): relations recorded in curated interaction databases

CDIP1 interacts with ATXN1 (IntAct/BioGRID) [PMID 23275563]; CCR2 (IntAct/BioGRID) [PMID 28298427]; DCUN1D1 (IntAct/BioGRID) [PMID 32296183]; DESI1 (IntAct/BioGRID) [PMID 32296183]; EPN2 (IntAct/BioGRID) [PMID 32296183]; LAT (IntAct/BioGRID) [PMID 32296183]; NEDD4 (IntAct/BioGRID) [PMID 35044719]; OTUB2 (IntAct/BioGRID) [PMID 32296183]; OTUD7B (IntAct/BioGRID) [PMID 32296183]; TNIP1 (IntAct/BioGRID) [PMID 21516116, 25416956]; TOLLIP (IntAct/BioGRID) [PMID 32296183]; TRIM25 (BioGRID) [PMID 29117863]; UBB (IntAct/BioGRID) [PMID 32296183]; UBC (IntAct/BioGRID) [PMID 32296183]; UBQLN1 (IntAct/BioGRID) [PMID 32296183]; UBQLN2 (IntAct/BioGRID) [PMID 32296183]; YAP1 (IntAct/BioGRID) [PMID 35044719].